Organism: Homo sapiens
Source: Harmonizome dataset Sanger Dependency Map Cancer Cell Line Proteomics
Set type: cell line
Association: gene-cell line associations by differential expression of genes across cell lines
Measurement: protein expression by mass spectrometry

Higher abundance (100):
WDFY4, ATP6V0A2, VPS13C, OPA3, TFAP2A, NSMCE1, EVPL, PRPSAP2, MYH14, PPP1R13L, ULBP2, TENM3, PHIP, KRT17, WIZ, DPEP1, BAIAP2, TPRN, POLA1, TMOD3, TPBG, NCOR1, S100A8, COXFA4L3, PAFAH1B1,
CLASP2, NTS, CYB5R1, COX7A2L, IGFL1, NECAP1, SDHB, ZC3HC1, GLYCTK, KRT24, PRPF38B, KRT13, MPRIP, USP48, DHRS1, LUZP1, VMA12, PNPT1, TIMM50, LTF, RDH13, MAGEA4, EMC10, FAM177A1, CADM4,
GK, RRP36, SRGAP2, PTPRF, DEGS1, LZTFL1, MFSD6, NT5C3A, IK, TRPM4, ANAPC4, PCNT, MUC4, AIM2, BCAM, TTN, BCL2L12, HLA-G, FLNB, SIRT3, KRT2, CDH3, SLC1A3, STX17, EXOC7,
CISD2, KRT5, MTHFD1L, YTHDC1, MYO1E, RBMS2, DYNLL1P7, TWSG1, LCN1, FBXO11, LYZ, F3, VMA22, TBC1D15, SIDT1, TOMM20, LACRT, OAS3, TAP1, CEBPD, NDUFA1, KRT78, SYNE2, MGA, KRT74

Lower abundance (99):
AACS, ANKFY1, AP3D1, ARFGEF1, ARRDC1, BABAM1, C11orf68, C9orf78, CD276, CEP76, CETN2, CFAP47, CLDN12, COPS3, COXFA4, CTBP1, CUL3, CYGB, DAGLB, DCAF8, DCBLD2, DES, DOHH, DRG2, EFCAB14,
EIF1AD, EIF2B2, EIF4ENIF1, ELMO2, GMPPB, GNPDA1, GTF3C4, HAUS4, HDAC1, HELZ, HMGN3-AS1, HNRNPH2, HSPA14, IGF2R, KATNA1, KCTD1, LAS1L, LOC101928236, LOC105371242, LYPLA2, MAP1S, MBNL1, MED12, MRPS10, NDC80,
NEK9, NFATC2IP, NHLRC2, OVCA2, P3H3, PAAF1, PDK3, PELO, PHF2, PHF6, PNPO, POLR1B, PPP1R12BP1, PRKAG1, PRMT3, PSMD13, PSPH, RAB39A, RABL6, RANGAP1, RELA, RIC8A, RNF126, RPL18A, RPL37A,
RRP8, RTTN, RXRA, SAAL1, SCML2, SGTA, SH3BGRL, SKIC8, SLAIN2, SMS, STIM2, TBC1D5, TBCC, TCP1, TIPIN, TLE1, TPP1, UBR7, USP5, XIAP, XRCC5, YWHAE, ZGPAT, ZNF622

Set: C-4-I
cell line derived from Cervical Carcinoma Tumour (Cell Model Passports, SIDM00905)
Link: https://cellmodelpassports.sanger.ac.uk/passports/SIDM00905
